# small otic vesicle

Organism: Mus musculus
Source: Mouse Genome Informatics, Mammalian Phenotype annotations of single-gene genotypes

reduced size of the simple epithelial sac formed from the otic placode that gives rise to the structures of the inner ear

Genes whose perturbation gives this phenotype (14):
- Lmo4 (LIM domain only 4): Lmo4<tm1Gan>/Lmo4<tm1Gan> PMID:19913004
- Gata3 (GATA binding protein 3): Gata3<tm1Gsv>/Gata3<tm1Gsv> PMID:11135239; Gata3<tm2Gsv>/Gata3<tm2Gsv> PMID:11135239
- Chd7 (chromodomain helicase DNA binding protein 7): Chd7<Gt(S20-7E1)Sor>/Chd7<Gt(S20-7E1)Sor> PMID:17334657
- Tcof1 (treacle ribosome biogenesis factor 1): Tcof1<tm1Mjd>/Tcof1<+> PMID:10888597
- Chrd (chordin): Chrd<tm1Emdr>/Chrd<tm1Emdr> PMID:12810603
- Gbx2 (gastrulation brain homeobox 2): Gbx2<tm1.1Mrt>/Gbx2<tm1.1Mrt> PMID:9247335; Gbx2<tm1.1Mrt>/Gbx2<tm1.1Mrt> PMID:15829521
- Ptch1 (patched 1): Ptch1<wig>/Ptch1<wig> PMID:21305688
- Rdh10 (retinol dehydrogenase 10 (all-trans)): Rdh10<trex>/Rdh10<trex> PMID:17473173; Rdh10<tm1.1Ics>/Rdh10<tm1.1Ics> PMID:21930923; Rdh10<tm2Ics>/Rdh10<tm2Ics> PMID:21930923; 3 more
- Hoxa1 (homeobox A1): Hoxa1<tm1Ipc>/Hoxa1<tm1Ipc> PMID:11528388; Hoxa1<tm1Mrc>/Hoxa1<tm1Mrc> PMID:1346922
- Aldh1a2 (aldehyde dehydrogenase family 1, subfamily A2): Aldh1a2<tm1Gdu>/Aldh1a2<tm1Gdu> PMID:11959834; Aldh1a2<grim>/Aldh1a2<grim> PMID:22319578
- Eya1 (EYA transcriptional coactivator and phosphatase 1): Eya1<tm1Rilm>/Eya1<tm1Rilm> PMID:16916509
- Fgfr2 (fibroblast growth factor receptor 2): Fgfr2<tm1.1Dsn>/Fgfr2<tm1.1Dsn> PMID:10934262; Fgfr2<tm1Cxd>/Fgfr2<tm1Cxd> PMID:9435295
- Tbx1 (T-box 1): Tbx1<tm1Pa>/Tbx1<tm1Pa> PMID:11242110; Tbx1<tm1Pa>/Tbx1<tm1Pa> PMID:15652707; Tbx1<tm1Bld>/Tbx1<tm1Bld> PMID:12913075
- Fgf3 (fibroblast growth factor 3): Fgf3<tm1Sng>/Fgf3<tm1Sng> PMID:14623822

Further genes annotated to more specific terms (1):
Dlx5

Identifier: MP:0004310
Synonyms: small acoustic vesicle; small auditory vesicle; small otocyst
Parent terms: is a abnormal otic vesicle morphology
Child terms with annotated genes: otic vesicle hypoplasia (3)
